MIR1-1HG (Homo sapiens): relations recorded in MSigDB transcription factor motif sets

MIR1-1HG has its expression controlled by REPIN1; YY1; ZNF384.